Gene set: Genes with variants associated with human longevity
Species: Homo sapiens
Database: LongevityMap

Genes (358):
- MT-ND2: Japanese (PMID 9449878)
- CGNL1: American (Caucasian) (PMID 22279548)
- LOC105373220: American (Caucasian) (PMID 22279548)
- BHLHE41: American (Caucasian) (PMID 22279548)
- LOC105375494: Jordanian (PMID 20201642)
- APBB2: American (Caucasian) (PMID 22279548)
- REXO6P: American (Caucasian) (PMID 22279548)
- SOD2: American (Caucasian) (PMID 22279548); Danish (PMID 19428448); Danish (PMID 24462499)
- NR3C1: American (Caucasian) (PMID 22279548); Dutch (PMID 15276593)
- HTR1F: American (Caucasian) (PMID 22279548)
- PITPNM3: American (Caucasian) (PMID 22279548)
- PKNOX2: American (Caucasian) (PMID 22279548)
- PPP1R26-AS1: American (Caucasian) (PMID 22533364)
- TP53: American (Caucasian) (PMID 11526246); American (Caucasian) (PMID 20824210); American (Caucasian) (PMID 22533364); Danish (PMID 18256523); European (Danish, Finnish, South Italian and Greek) (PMID 24341918)
- GSR (glutathione-disulfide reductase): Danish (PMID 22406557)
- DOCK8: American (Caucasian) (PMID 22279548)
- DEPTOR: Dutch (PMID 23061800)
- ATG101: Dutch (PMID 23061800)
- TERT: Ashkenazi Jewish  (PMID 19915151); Italian (Central) (PMID 23562826)
- LINC02463: American (Caucasian) (PMID 22279548)
- CLSTN2: American (Caucasian) (PMID 22533364)
- DSG1-AS1: American (Caucasian) (PMID 22279548)
- LOC102723654: American (Caucasian) (PMID 22279548)
- AFG1L: German  (PMID 19196970)
- NDUFS1 (NADH:ubiquinone oxidoreductase core subunit S1): Danish (PMID 24462499)
- CHLSN: American (Caucasian) (PMID 22533364)
- TERC: Ashkenazi Jewish  (PMID 19915151)
- DCPS: American (Caucasian) (PMID 22279548)
- PPARGC1A: Dutch (PMID 23061800)
- UBE4B: Chinese (PMID 24746514); Italian (PMID 24534555); Japanese (PMID 24534555); Spanish (PMID 24534555)
- TSFM: American (PMID 25682868)
- PON1: Danish (PMID 15241482); French (PMID 12889841); Italian (PMID 12082503); Italian (Sicily) (PMID 15236768); Italian and N. Irish (PMID 15050299)
- PCNX2: American (Caucasian) (PMID 22279548)
- EEF1AKMT3: American (PMID 25682868)
- ABCC4 (ATP binding cassette subfamily C member 4 (PEL blood group)): American (Caucasian) (PMID 22533364)
- INSR: Japanese (PMID 15582274)
- GSTZ1: Italian (Southern) (PMID 22576335)
- XDH (xanthine dehydrogenase): American (Caucasian) (PMID 22279548); Danish (PMID 22406557)
- ANGEL1: American (Caucasian) (PMID 22279548)
- BTG3: American (Caucasian) (PMID 22279548)
- MAP3K7: Italian (Southern) (PMID 22576335)
- SYNE1: American (Caucasian) (PMID 22279548)
- SIRT3: Italian (Northern) (PMID 23839864); Italian (Southern) (PMID 14580859); Italian (Southern) (PMID 15676284)
- LAMTOR2 (late endosomal/lysosomal adaptor, MAPK and MTOR activator 2): Dutch (PMID 23061800)
- EIF4B (eukaryotic translation initiation factor 4B): Dutch (PMID 23061800)
- SNAP25-AS1: American (Caucasian) (PMID 22279548)
- MTTP: Ashkenazi Jewish  (PMID 22496539)
- SORCS2: American (Caucasian) (PMID 22279548)
- TNFRSF11A (TNF receptor superfamily member 11a): American (Caucasian) (PMID 22279548)
- ESR1: Italian (Salerno) (PMID 20819792)
- RPS6KB1 (ribosomal protein S6 kinase B1): Dutch (PMID 23061800)
- IL12A: American (Caucasian) (PMID 22279548)
- SOCS2: American (Caucasian) (PMID 22279548)
- LINC02032: American (Caucasian) (PMID 22279548)
- ASIC2: American (Caucasian) (PMID 22279548)
- WWOX: American (Caucasian) (PMID 22279548)
- SUMF1: American (Caucasian) (PMID 22279548)
- LOC100631378: American (Caucasian) (PMID 22533364)
- NHERF2: Danish (PMID 22406557)
- AKT3: Dutch (PMID 22113349)
- OGDH: American (Caucasian) (PMID 22279548)
- RPS6: Dutch (PMID 23061800)
- IL18 (interleukin 18): Italian (PMID 17301041)
- ATG13: Dutch (PMID 23061800)
- ITGB3: American (Caucasian) (PMID 11568114)
- SGSH: American (Caucasian) (PMID 22279548)
- SGK1: Dutch (PMID 22113349); Dutch (PMID 23061800)
- GSTT1: Danish (PMID 16574194); Italian (Northern) (PMID 11162685); Italian (Northern) (PMID 15195682)
- NFKB1: American (Caucasian) (PMID 22279548)
- IL10: Italian (PMID 11857058); Italian (PMID 12676903); Japanese (PMID 16424284); Jordanian (PMID 20518833)
- AKAP10: American (Caucasian) (PMID 12646697)
- XRCC5: Danish (PMID 22406557)
- PICALM: Italian (PMID 21297266)
- GHSR: Danish (PMID 22406557)
- SIRT6: Danish, German, Dutch (PMID 22234866)
- MTOR: Dutch (PMID 23061800)
- LOC107987209: Dutch (PMID 21418511)
- PGPEP1: American (Caucasian) (PMID 22279548)
- SSTR3: American (Caucasian) (PMID 22533364)
- WDR72: American (Caucasian) (PMID 22279548)
- PCSK1: Korean (PMID 19641380)
- LOC107985305: American (Caucasian) (PMID 22279548)
- TGFA: American (Caucasian) (PMID 22533364)
- PRR5L (proline rich 5 like): Dutch (PMID 23061800)
- IRS2: Italian (PMID 19887537); Italian (PMID 21340542)
- SLC6A7: American (Caucasian) (PMID 22279548)
- CTNNA3: American (Caucasian) (PMID 22279548)
- RRAGA: Dutch (PMID 23061800)
- LOC105373215: American (Caucasian) (PMID 22279548)
- RRAGB: Dutch (PMID 23061800)
- TTR: Danish (PMID 23580146)
- LOC387770: American (Caucasian) (PMID 22279548)
- WRN (WRN RecQ like helicase): American (Caucasian) (PMID 22279548); Danish (PMID 22406557)
- TBXAS1: American (Caucasian) (PMID 22279548)
- LINC02227: European (PMID 24688116)
- SH2D4A: American (Caucasian) (PMID 22279548)
- RB1CC1: Dutch (PMID 23061800)
- EGFR: Korean (PMID 19641380)
- LARGE1: American (Caucasian) (PMID 22279548)
- XKR6: American (Caucasian) (PMID 22279548)
- TUSC3: American (Caucasian) (PMID 22279548)
- PLEKHA7: American (Caucasian) (PMID 22279548)
- F7: Danish (PMID 11602206)
- ADA: Italian (Central) (PMID 21865054)
- CERS1: American (Georgia and Louisiana populations from African and European origin) (PMID 20569235)
- CCL5: Spanish (PMID 22265023)
- TNF: Italian (Central) (PMID 21865054); Italian (PMID 18511747); Mexican (PMID 16269080)
- LOC105378102: American (Amish)  (PMID 22773346)
- MTR: German  (PMID 16142417)
- NR2F2-AS1: American (Caucasian) (PMID 22279548)
- MEFV: Italian (Sicily) (PMID 16387839)
- NOS1: Italian (Southern) (PMID 23572278)
- APOC1: English (Cambridge) (PMID 9105559); European (PMID 23286790); European (PMID 24688116); German  (PMID 21740922)
- NBEA: American (Caucasian) (PMID 22279548)
- PIK3CA: Dutch (PMID 22113349)
- PRKN: American (Caucasian) (PMID 22279548)
- HIF1A: Dutch (PMID 23061800)
- MYT1L: American (Caucasian) (PMID 22279548)
- MT1A: Italian (PMID 16955215)
- TMEM151B: American (Caucasian) (PMID 22279548)
- HLA-DQA1: Japanese (Okinawa) (PMID 9389323); Japanese (PMID 2889033)
- HMOX1: Japanese (PMID 12566526)
- RAD51B: American (Caucasian) (PMID 22279548)
- FAS (Fas cell surface death receptor): American (Caucasian) (PMID 22279548)
- IGF2: Ashkenazi Jewish (Jerusalem) (PMID 15621215); Dutch (PMID 22113349)
- CASP5: Russian (PMID 20434535)
- OBI1-AS1: American (Caucasian) (PMID 22279548)
- LOC107984303: American (Caucasian) (PMID 22279548)
- SDC4: Italian (Southern) (PMID 26254886)
- KLRF1: American (Caucasian) (PMID 22279548)
- EQTN: American (Caucasian) (PMID 22279548)
- YY1: Dutch (PMID 23061800)
- CDH4: American (Caucasian) (PMID 22533364)
- PPP2R2C: American (Caucasian) (PMID 22533364)
- CDK14: American (Caucasian) (PMID 22279548)
- EIF4EBP1: Dutch (PMID 23061800)
- PARVG: American (Caucasian) (PMID 22533364)
- APOE: American (Georgia and Louisiana populations from African and European origin) (PMID 20569235); Chinese (Han) (PMID 9792194); Chinese (Uighur in Xinjiang) (PMID 11640949); Chinese (Uighur in Xinjiang) (PMID 16086293); Danish (PMID 23051975)
- HP (haptoglobin): Italian (Central) (PMID 21147083)
- TRIM25: American (Caucasian) (PMID 22279548)
- EBF3: American (Caucasian) (PMID 22279548)
- POLDIP3: Dutch (PMID 23061800)
- HSPA14: Danish, German, Dutch (PMID 22234866)
- RAD51D: American (Caucasian) (PMID 22279548)
- GHRL: Danish (PMID 22406557)
- LOC341056: American (Caucasian) (PMID 22279548)
- KIF13B: American (Caucasian) (PMID 22279548)
- LINC02391: American (Caucasian) (PMID 22279548)
- MYO9B: American (Caucasian) (PMID 22279548)
- PROM1: American (Caucasian) (PMID 22279548)
- LOC105375731: American (Caucasian) (PMID 22279548)
- AIF1: American (Caucasian) (PMID 22279548)
- ESRRG: American (Caucasian) (PMID 22279548)
- LOC105373714: American (Caucasian) (PMID 22279548)
- C2: American (Caucasian) (PMID 22279548)
- RHEB: Dutch (PMID 23061800)
- TBL1XR1: American (Caucasian) (PMID 22279548)
- SULT1A1 (sulfotransferase family 1A member 1): English (Caucasian) and Nigerian (PMID 9854023)
- MSTN: Spanish and Italian (PMID 23354683)
- ADARB1: Italian, Ashkenazi Jewish and Japanese (PMID 20011587)
- AKT1S1: Dutch (PMID 23061800)
- CYP1B1: German  (PMID 15177664)
- BTBD19: American (Caucasian) (PMID 22279548)
- LOC101927668: American (Caucasian) (PMID 22279548)
- SORCS1: American (Caucasian) (PMID 22279548)
- MT-ATP8: Japanese (PMID 9449878)
- MIR4500HG: American (Caucasian) (PMID 22279548)
- ACE: Brazilian of European and Japanese origin (PMID 14528043); Chinese (PMID 22456784); Chinese (Uighur in Xinjiang) (PMID 15569453); Chinese (Uighur, Kazakh and Han in Xinjiang) (PMID 11773214); Columbian (PMID 16971231)
- FGFR1: American (Caucasian) (PMID 22279548)
- HFE: Italian (Sicily) (PMID 11857056); Italian (Sicily) (PMID 11857058)
- HLA-DRB1: French (PMID 9425225); Italian (Palermo) (PMID 20426625); Japanese (Okinawa) (PMID 9389323); Japanese (PMID 2889033)
- CADM1: American (Caucasian) (PMID 22279548)
- TENM4: American (Caucasian) (PMID 22279548)
- IGF1R: Ashkenazi Jewish  (PMID 18316725); Italian (PMID 12843179); Italian (PMID 21340542); Italian (PMID 22115178)
- PLXNA4: American (Caucasian) (PMID 22279548)
- AKT1: American (Caucasian) (PMID 19489743); Danish, German (PMID 22929028); Dutch (PMID 22113349); Dutch (PMID 23061800)
- YTHDF2: Italian (PMID 16799135)
- IL6: Danish (PMID 15130757); Danish (PMID 15241482); Finnish (PMID 15664628); Italian (PMID 11500818); Turkish (PMID 21277639)
- LOC107986178: American (Caucasian) (PMID 22279548)
- ROCR: American (Caucasian) (PMID 22279548)
- CLYBL: American (Caucasian) (PMID 22279548)
- ZBTB20: American (Caucasian) (PMID 22279548)
- KL: Ashkenazi Jewish, Czechs (Bohemian) (PMID 15677572); Czechs (Bohemian), Americans (Baltimore Caucasians and African-Americans) (PMID 11792841); Danish (PMID 22406557); Italian (PMID 19421891)
- SLC25A27: Italian (Southern) (PMID 22216339)
- MRTFA: American (Caucasian) (PMID 22279548)
- LMX1B: American (Caucasian) (PMID 22279548)
- RPTOR: Dutch (PMID 23061800)
- FHIT: American (Caucasian) (PMID 22279548)
- DLD: Italian (PMID 24534555); Japanese (PMID 24534555)
- LOC105370656: American (Caucasian) (PMID 22279548)
- SLC4A4: American (Caucasian) (PMID 22279548)
- SREBF1: Dutch (PMID 23061800)
- RRAGC: Dutch (PMID 23061800)
- CDKN2C: Dutch (PMID 23061800)
- RUNX3: American (Caucasian) (PMID 22533364)
- GBA3: American (Caucasian) (PMID 22279548)
- APOB: Finnish (PMID 8155090); Italian (PMID 9050915)
- CEP128: Ashkenazi Jewish  (PMID 19837933)
- LINC01258 (long independently transcribed non-coding RNA 1258): American (Caucasian) (PMID 22279548)
- DOCK2: American (Caucasian) (PMID 22279548)
- SLC6A4: Japanese (PMID 16095668)
- CDK6: American (Caucasian) (PMID 22279548)
- POT1: Dutch (PMID 22113349)
- IGF2R: Danish (PMID 22406557)
- AGT: Danish (PMID 11602206)
- CMAHP: American (Caucasian) (PMID 22279548)
- BTBD9: American (Caucasian) (PMID 22533364)
- GH1: Dutch (PMID 15771611)
- MAPKAP1: Dutch (PMID 23061800)
- CSF1R: American (Caucasian) (PMID 22279548)
- TXNRD1: Danish (PMID 22406557); Danish (PMID 24462499)
- LOC107985988: American (Caucasian) (PMID 22279548)
- HS3ST3B1: American (Caucasian) (PMID 22279548)
- PPP2R2B: American (Caucasian) (PMID 22279548)
- STK24: American (Caucasian) (PMID 22533364)
- BTNL2: American (Caucasian) (PMID 22279548)
- UCP3: Danish (PMID 22743239); Danish (PMID 24462499); Italian (Southern) (PMID 22216339)
- FOXO3: American (Caucasian) (PMID 19489743); American of Japanese origin (PMID 18765803); Chinese (Han) (PMID 19793722); Chinese (Han) (PMID 20884733); Danish (PMID 20849522)
- APOA1: Italian (Southern) (PMID 12556235)
- HSPA1A: Chinese (Uighur in Xinjiang) (PMID 19840767); Danish (PMID 15190186); Danish (PMID 16804002); Danish (PMID 20388090); Italian (Southern) (PMID 14501185)
- DNAAF9: American (Caucasian) (PMID 22279548)
- LOC105378178 (uncharacterized LOC105378178): American (Caucasian) (PMID 22279548)
- LINGO2: American (Caucasian) (PMID 22279548)
- DZIP3: American (Caucasian) (PMID 22279548)
- CTNNA2: American (Caucasian) (PMID 22279548)
- LINC01234: American (Caucasian) (PMID 22279548)
- HLA-DQB1: Japanese (Okinawa) (PMID 9389323)
- MLST8: Dutch (PMID 23061800)
- TAFA5: American (Caucasian) (PMID 22533364)
- PREX1: American (Caucasian) (PMID 22279548)
- GPC6: American (Caucasian) (PMID 22279548)
- CSMD3 (CUB and Sushi multiple domains 3): American (Caucasian) (PMID 22279548)
- LY6G6F: American (Caucasian) (PMID 22279548)
- CPB2: American (Caucasian) (PMID 15939070)
- ATM: Chinese (Han) (PMID 20816691); Italian (PMID 22960875)
- H2AX: Danish (PMID 22406557)
- ITGA1: American (Caucasian) (PMID 22279548)
- TSC1: Dutch (PMID 23061800)
- VEGFA: Italian (Northern) (PMID 17574707)
- LINC01182: American (Caucasian) (PMID 22279548)
- ULK1: Dutch (PMID 23061800)
- LOC105377865: American (Caucasian) (PMID 22279548)
- LMNA: American (Caucasian) (PMID 22279548); American (Caucasians), Italian (Southern), French, Ashkenazi Jewish  (PMID 22340368)
- EIF4E: Dutch (PMID 23061800)
- ADA2: Italian (PMID 20174870)
- TENT4B: American (Caucasian) (PMID 22279548)
- NAV2: American (Caucasian) (PMID 22279548)
- CETP: Ashkenazi Jewish  (PMID 14559957); Ashkenazi Jewish  (PMID 15621216); Ashkenazi Jewish  (PMID 22496539); Danish, German, Dutch (PMID 22234866)
- UCP2: Italian (PMID 21340542); Italian (Southern) (PMID 22216339)
- TSC2: Dutch (PMID 23061800)
- TTC6: American (Caucasian) (PMID 22279548)
- HSPA1L: Chinese (Uighur in Xinjiang) (PMID 19840767); Danish (PMID 20388090); Irish (PMID 12714268); Irish (PMID 12742533)
- YWHAG: Dutch (PMID 22113349)
- KCTD1: American (Caucasian) (PMID 22279548)
- TNFSF8: American (Caucasian) (PMID 22279548)
- ADAMTSL1: American (Caucasian) (PMID 22279548)
- SERPINE1: Italian (PMID 9108791); Italian (Sicily) (PMID 17048073)
- TLR4: Italian (PMID 15547160)
- LOC105378852: American (Caucasian) (PMID 22279548)
- SLC25A21: American (Caucasian) (PMID 22279548)
- HPCAL1: American (Caucasian) (PMID 22533364)
- ENOX1: American (Caucasian) (PMID 22279548)
- RAD52: Danish (PMID 22406557)
- LINC01237: American (Caucasian) (PMID 22533364)
- LRP1B: American (Caucasian) (PMID 22279548)
- FOXO1: Chinese (Han) (PMID 19793722); Chinese (Han) (PMID 20884733); Dutch (PMID 23061800)
- RHOA: Dutch (PMID 23061800)
- RNF145: American (Caucasian) (PMID 22279548)
- DBT: Italian (PMID 24534555); Japanese (PMID 24534555)
- CDKN1A: Italian (PMID 20126416)
- TAS2R16: Italian (Southern) (PMID 23133589)
- AGER: Caucasian (PMID 24284407)
- HSPA1B: Chinese (Uighur in Xinjiang) (PMID 19840767); Danish (PMID 16804002); Danish (PMID 20388090)
- SEMA4A: American (Caucasians), Italian (Southern), French, Ashkenazi Jewish  (PMID 22340368)
- CHIT1: Mediterranean (Italian, Greek and Tunisian) (PMID 19881466)
- LINC02045: American (Caucasian) (PMID 22279548)
- SCP2D1-AS1: American (Caucasian) (PMID 22279548)
- ERCC2: Polish (PMID 19707883)
- SGK3: Dutch (PMID 22113349)
- LYN (LYN proto-oncogene, Src family tyrosine kinase): Korean (PMID 19641380)
- LOC105370031: American (Caucasian) (PMID 22279548)
- RRAGD: Dutch (PMID 23061800)
- BABAM2 (BRISC and BRCA1 A complex member 2): American (Caucasian) (PMID 22279548)
- TTC27 (tetratricopeptide repeat domain 27): American (Caucasian) (PMID 22279548)
- EPB41L4B: American (Caucasian) (PMID 22279548)
- RARB: American (Caucasian) (PMID 22279548)
- PRKCA: Dutch (PMID 23061800)
- MT2A (metallothionein 2A): Turkish (PMID 21277639)
- LOC400655: American (Caucasian) (PMID 22279548)
- CDKN2B: American (Caucasian) (PMID 22279548)
- RYR3: American (Caucasian) (PMID 22279548)
- TGFB1: Italian (PMID 15569360)
- SEMA6A: American (Caucasian) (PMID 22279548)
- FOXO4 (forkhead box O4): Dutch (PMID 22113349)
- AGTR1: Italian (Northern) and Japanese (PMID 22569962)
- GSG1L: American (Caucasian) (PMID 22279548)
- CCDC85A: American (Caucasian) (PMID 22279548)
- CYP19A1 (cytochrome P450 family 19 subfamily A member 1): Italian (Salerno) (PMID 20819792)
- CHST11: American (Caucasian) (PMID 22279548)
- POLB: Danish (PMID 22406557)
- LOC105377739: American (Caucasian) (PMID 22279548)
- CACNA1C: American (Caucasian) (PMID 22533364)
- CDKN2B-AS1: American (Caucasian) (PMID 22279548)
- INS: Danish (PMID 22406557); Dutch (PMID 22113349)
- NCAM2: American (Caucasian) (PMID 22533364)
- RICTOR: Dutch (PMID 23061800)
- SIRT1: American (Caucasian) (PMID 21972126); Chinese (Han) (PMID 20633545); Dutch (PMID 23505545)
- APOC3: Ashkenazi Jewish  (PMID 16602826); Ashkenazi Jewish  (PMID 22496539); Finnish (PMID 8018664); Russian (PMID 11193221)
- RAD23B: Danish (PMID 22406557)
- CEMIP2: American (Caucasian) (PMID 22279548)
- ERGIC1 (endoplasmic reticulum-golgi intermediate compartment 1): American (Caucasian) (PMID 22279548)
- LAMTOR3: Dutch (PMID 23061800)
- CTNND2: American (Caucasian) (PMID 22279548)
- ATRIP: American (Caucasian) (PMID 22533364)
- TH: Italian (PMID 12297342); Italian (PMID 9887369)
- HRAS: American (Georgia and Louisiana populations from African and European origin) (PMID 20569235)
- PTAR1: American (Caucasian) (PMID 22279548)
- RNR2: Japanese (PMID 9449878)
- GATA4: American (Caucasian) (PMID 22279548)
- LOC105372161: American (Caucasian) (PMID 22279548)
- GHRHR: Danish (PMID 22406557)
- ADARB2: Italian, Ashkenazi Jewish and Japanese (PMID 20011587)
- IFNG: Italian (PMID 11772518); Italian (PMID 11857058)
- CAMTA1: American (Caucasian) (PMID 22279548)
- UBE2H: American (Caucasian) (PMID 22279548)
- APOA4: Italian (PMID 9622284)
- MT-ND5: Chinese (Zhuang) (PMID 21945877)
- AOPEP: American (Caucasian) (PMID 22279548)
- NLRC5: American (Caucasian) (PMID 22533364)
- TOX: American (Caucasian) (PMID 22279548)
- EIF4E3: American (Caucasian) (PMID 22279548)
- ZWINT: American (Caucasian) (PMID 22279548)
- UCP1: Italian (Southern) (PMID 21827845)
- THSD7B: American (Caucasian) (PMID 22279548)
- LINC01250 (long independently transcribed non-coding RNA 1250): American (Caucasian) (PMID 22279548)
- ADRB2 (adrenoceptor beta 2): American (Caucasian) (PMID 20399803); Chinese (PMID 23020224)
- TOMM40: American (Caucasian) (PMID 22279548); American, English, Irish (PMID 22445811); Danish, American (PMID 23040522); Dutch (PMID 21418511); German  (PMID 21740922)
- CAMK4: Italian (PMID 21612516)
- MLH1: Danish (PMID 22406557); Korean (PMID 16474933)
- LOC102723834: American (Caucasian) (PMID 22279548)
- DLGAP5: American (Caucasian) (PMID 22279548)
- EXO1: German  (PMID 19698732)
- LYPLAL1: American (Caucasian) (PMID 22279548)
- CARS1 (cysteinyl-tRNA synthetase 1): American (Caucasian) (PMID 22533364)
- PRR5 (proline rich 5): Dutch (PMID 23061800)
- PHYHIP: American (Caucasian) (PMID 22279548)
- PAX4: Korean (PMID 19641380)
- SYT13: American (Caucasian) (PMID 22279548)
- ADIPOQ: Ashkenazi Jewish  (PMID 22496539); Jordanian (PMID 20201642); Polish (PMID 23339001)
- CCDC88C: American (Caucasian) (PMID 22279548)
- LY86: American (Caucasian) (PMID 22279548)
- GPX1 (glutathione peroxidase 1): Danish (PMID 19428448)
- PPARG: Dutch (PMID 23061800); Italian (PMID 15236769); Italian (Southern) (PMID 22985084)
- METTL1: American (PMID 25682868)
- NT5DC1: American (Caucasian) (PMID 22279548)
- SVEP1: American (Caucasian) (PMID 22533364)
- DRD4: American (Caucasian) (PMID 23283341)
- ATXN7L3B: American (Caucasian) (PMID 22279548)
